GO term: small ribosomal subunit
Species: Candida parapsilosis CDC317
Database: Gene Ontology annotations
Description: The smaller of the two subunits of a ribosome.
Identifier: GO:0015935
Synonyms: ribosomal small subunit
Parent terms: is a ribosomal subunit
Aspect: cellular component
Evidence codes: IEA electronic annotation

Genes annotated directly: part of, IEA (12):
CPAR2_103780, CPAR2_202200, CPAR2_601250, CPAR2_803700, RPS15, RPS20, RPS21, RPS23A, RPS3, RPS5, RPS9B, YST1
